Contractile fiber
Homo sapiens, Enrichr library Jensen COMPARTMENTS

Set type: proteins located in a subcellular compartment
Resource: http://compartments.jensenlab.org/

Genes (215):
ABCC9, ABRA, ACTA1, ACTA2, ACTC1, ACTG1, ACTN1, ACTN2, ADRA1A, AHNAK, AHNAK2, AKAP4, ALDOA, ANK1, ANK2, ANK3, ANKRD1, ANKRD2, ANKRD23, ARF1, ARHGEF25, ATP2A1, ATP2B4, BAG3, BIN1,
BMP10, CACNA1C, CACNA1D, CACNA1S, CALD1, CALM1, CALM2, CALM3, CAPN3, CAPZB, CASQ1, CASQ2, CAV3, CAVIN4, CDK5R1, CFL2, CMYA5, CRYAB, CSRP3, CST3, CTNNB1, DAG1, DEK, DES, DMD,
DNAJB6, DST, ENO1, FBP2, FBXL22, FBXO22, FBXO32, FERMT2, FHL2, FHL3, FHOD3, FKBP1A, FKBP1B, FLNB, FLNC, FRG1, FXR1, GJA1, GLRX3, HABP4, HDAC4, HOMER1, HRC, HSPB1, IDO1,
IGFN1, ILK, ITGB1BP2, JPH1, JPH2, JUP, KAT2B, KCNA5, KCNE1, KCNJ8, KCNN2, KLHL40, KLHL41, KRT19, KRT8, KY, LDB3, LMAN1, LMOD1, LMOD2, LMOD3, LRRC10, MMP2, MTM1, MYBPC1,
MYBPC3, MYH1, MYH11, MYH13, MYH15, MYH2, MYH3, MYH4, MYH6, MYH7, MYH7B, MYH8, MYL1, MYL11, MYL12B, MYL2, MYL3, MYL4, MYL5, MYL6B, MYL7, MYL9, MYLK2, MYO18B, MYOD1,
MYOM1, MYOM2, MYOM3, MYOT, MYOZ1, MYOZ2, MYOZ3, MYPN, MYZAP, NBR1, NEB, NEBL, NEXN, NOS1, NOS1AP, NPNT, OBSCN, OBSL1, PAK1, PALLD, PARVA, PARVB, PDE4B, PDE4DIP, PDLIM3,
PGM5, PLEC, PPP1R12A, PPP1R12B, PPP2R5A, PPP3CA, PPP3CB, PSEN2, PSMA6, RPL15, RYR1, RYR2, RYR3, S100A1, SCN1A, SCN3B, SCN5A, SCN8A, SCO1, SCO2, SDC4, SLC4A1, SLC8A1, SMN1, SMN2,
SMPX, SMTNL1, SORBS2, SPTBN1, SRI, STUB1, SVIL, SYNC, SYNE1, SYNE2, SYNM, SYNPO, SYNPO2, SYNPO2L, TCAP, TIMP4, TMOD1, TMOD2, TMOD3, TMOD4, TNNC1, TNNC2, TNNI1, TNNI2, TNNI3,
TNNT1, TNNT2, TNNT3, TPM1, TPM2, TPM3, TPM4, TRIM32, TRIM54, TRIM63, TTN, TWF1, TWF2, VCL, XIRP2
